CCACCA tRNA nucleotidyltransferase activity
Rattus norvegicus, Gene Ontology annotations

Catalysis of the reaction: a tRNA with a 3' CCA end + 2 CTP + ATP = a tRNA with a 3' CCACCA end + 3 diphosphate.

Identifier: GO:0160016
Parent terms: is a cytidylyltransferase activity; is a catalytic activity, acting on a tRNA
Aspect: molecular function
Evidence codes: ISO sequence orthology

Genes annotated directly (1):
- Trnt1 (tRNA nucleotidyl transferase 1): enables, ISO
